Organism: Homo sapiens
Source: Harmonizome dataset GO Biological Process Annotations 2025
Set type: biological process
Association: gene-biological process associations from curated gene annotations
Measurement: association by literature curation

Genes (9):
B3GNT2, B3GNT3, B3GNT4, B3GNT6, B3GNT7, B3GNT8, B3GNT9, B4GAT1, GAL3ST3

Gene set: poly-N-acetyllactosamine metabolic process
The chemical reactions and pathways involving poly-N-acetyllactosamine, a carbohydrate composed of N-acetyllactosamine repeats (Gal-beta-1,4-GlcNAc-beta-1,3)n. (Gene Ontology, GO_0030309)
Link: http://amigo.geneontology.org/amigo/term/GO:0030309
